GO term: actin cytoskeleton
Species: Rattus norvegicus
Database: Gene Ontology annotations
Description: The part of the cytoskeleton (the internal framework of a cell) composed of actin and associated proteins. Includes actin cytoskeleton-associated complexes.
Identifier: GO:0015629
Parent terms: is a cytoskeleton
Child terms with annotated genes: striated muscle thin filament (17); dynactin complex (12); actin filament (128); Arp2/3 protein complex (9); F-actin capping protein complex (9); myosin complex (57); cortical actin cytoskeleton (92); actin filament bundle (107); actomyosin (107); actin-based cell projection (310); postsynaptic actin cytoskeleton (23); presynaptic actin cytoskeleton (3)
Aspect: cellular component
Further genes annotated only to more specific terms: 470
Evidence codes: IBA biological aspect of ancestor; IDA direct assay; IEA electronic annotation; IMP mutant phenotype; IPI physical interaction; ISO sequence orthology; ISS sequence or structural similarity; TAS traceable author statement

Genes annotated directly (35):
- Acta2 (actin alpha 2, smooth muscle): is active in, IBA | located in, IDA PMID:8616889; IEA; ISO
- Adcy8 (adenylate cyclase 8): colocalizes with, IDA PMID:22399809
- Akap13 (A-kinase anchoring protein 13): colocalizes with, IBA | located in, ISO
- Arc (activity-regulated cytoskeleton-associated protein): located in, IDA PMID:7857651
- Baiap2 (BAR/IMD domain containing adaptor protein 2): colocalizes with, ISS; IEA | located in, ISO
- Baiap2l1 (BAR/IMD domain containing adaptor protein 2 like 1): colocalizes with, ISS | located in, ISO
- Clcn2 (chloride voltage-gated channel 2): located in, ISS
- Dnajc24 (DnaJ heat shock protein family (Hsp40) member C24): is active in, IEA; ISO
- Espn (espin): is active in, IBA | located in, IDA PMID:16413524; TAS PMID:8799813; ISO
- Fer (FER tyrosine kinase): colocalizes with, ISS; IEA | located in, ISO
- Fgr (FGR proto-oncogene, Src family tyrosine kinase): colocalizes with, ISS | located in, ISO
- Flna (filamin A): located in, IDA PMID:20167606; IEA; ISO
- Gsn (gelsolin): is active in, IBA | located in, IDA PMID:16280379; ISO
- Iqgap1 (IQ motif containing GTPase activating protein 1): colocalizes with, IDA (part of neuron) PMID:15695813 | located in, IEA
- Jup (junction plakoglobin): located in, IDA PMID:12478657
- Klhl17 (kelch-like family member 17): located in, IDA PMID:16054660
- Lrrc7 (leucine rich repeat containing 7): located in, IDA PMID:18248607
- Msrb1 (methionine sulfoxide reductase B1): colocalizes with, ISS; IEA | located in, ISO
- Mylk3 (myosin light chain kinase 3): colocalizes with, IBA | located in, ISO
- Myo1a (myosin IA): is active in, IBA | located in, IDA PMID:8635202; IEA
- Nosip (nitric oxide synthase interacting protein): is active in, ISO
- Pdlim1 (PDZ and LIM domain 1): located in, IDA PMID:22659164; IEA; ISO
- Pdlim4 (PDZ and LIM domain 4): located in, IPI with Actn1 PMID:14729062; IPI with UniProtKB:D3ZCV0 PMID:15456832; ISO
- Pdxp (pyridoxal phosphatase): colocalizes with, ISS | located in, ISO
- Ppp1r9a (protein phosphatase 1, regulatory subunit 9A): located in, IDA PMID:10514494; IEA
- Ppp1r9b (protein phosphatase 1, regulatory subunit 9B): located in, IDA PMID:10514494; IEA
- Snap25 (synaptosome associated protein 25): located in, IDA PMID:10625663
- Srcin1 (SRC kinase signaling inhibitor 1): is active in, IBA | located in, IDA PMID:10625663; ISO
- Stk17b (serine/threonine kinase 17b): located in, IMP PMID:11481038
- Synpo (synaptopodin): is active in, IBA | located in, ISS; IEA; ISO
- Tpm1 (tropomyosin 1): located in, IDA PMID:7568216; IEA
- Tpm2 (tropomyosin 2): located in, IDA PMID:7568216; IEA
- Tpm4 (tropomyosin 4): located in, IDA PMID:7568216
- Ttc17 (tetratricopeptide repeat domain 17): is active in, IBA | located in, ISS; IEA; ISO
- Wdr1 (WD repeat domain 1): located in, IDA PMID:20631256

Genes annotated directly: located in, IEA; ISO (31):
- Abl1 (ABL proto-oncogene 1, non-receptor tyrosine kinase)
- Abl2 (ABL proto-oncogene 2, non-receptor tyrosine kinase)
- Arhgap35 (Rho GTPase activating protein 35)
- Arsj (arylsulfatase family, member J)
- Cdh1 (cadherin 1)
- Coro1a (coronin 1A)
- Coro1c (coronin 1C)
- Crk (CRK proto-oncogene, adaptor protein)
- Dhx9 (DExH-box helicase 9)
- Fkbp15 (FKBP prolyl isomerase family member 15)
- Fmn2 (formin 2)
- Gas2l3 (growth arrest-specific 2 like 3)
- Lad1 (ladinin 1)
- Lcp1 (lymphocyte cytosolic protein 1)
- Limch1 (LIM and calponin homology domains 1)
- Lmo7 (LIM domain 7)
- LOC120102904 (ladinin-1-like)
- Maea (macrophage erythroblast attacher, E3 ubiquitin ligase)
- Mylk (myosin light chain kinase)
- Myo3a (myosin IIIA)
- Pknox2 (PBX/knotted 1 homeobox 2)
- Prkrip1 (PRKR interacting protein 1)
- Rig1 (RNA sensor RIG-1)
- Rinl (Ras and Rab interactor-like)
- Shroom4 (shroom family member 4)
- Smtn (smoothelin)
- Snca (synuclein alpha)
- Triobp (TRIO and F-actin binding protein)
- Ush1g (USH1 protein network component sans)
- Vcl (vinculin)
- Zyx (zyxin)

Genes annotated directly: is active in, IBA (35):
- Actbl2 (actin, beta-like 2)
- Actc1 (actin, alpha, cardiac muscle 1)
- Actg2 (actin gamma 2, smooth muscle)
- Actl11 (actin-like 11)
- Actl9 (actin-like 9)
- Actl9b (actin-like 9b)
- Actrt1 (actin-related protein T1)
- Actrt3 (actin-related protein T3)
- Arhgap36 (Rho GTPase activating protein 36)
- Avil (advillin)
- Capg (capping actin protein, gelsolin like)
- Cnn1 (calponin 1)
- Espnl (espin-like)
- Filip1l (filamin A interacting protein 1-like)
- Flii (FLII, actin remodeling protein)
- Fscn3 (fascin actin-bundling protein 3)
- Limd2 (LIM domain containing 2)
- LOC102552318 (actin-like)
- Mtss2 (MTSS I-BAR domain containing 2)
- Myh11 (myosin heavy chain 11)
- Myo19 (myosin XIX)
- Myo1c (myosin 1C)
- Myo1d (myosin ID)
- Myo1e (myosin IE)
- Myo1f (myosin IF)
- Myo1g (myosin IG)
- Myo1h (myosin IH)
- Myo5a (myosin VA)
- Myo5b (myosin Vb)
- Myo5c (myosin VC)
- Myo7b (myosin VIIb)
- Scin (scinderin)
- Tagln2 (transgelin 2)
- Tagln3 (transgelin 3)
- Vill (villin-like)

Genes annotated directly: is active in, IBA | located in, ISO (20):
- Ablim1 (actin-binding LIM protein 1)
- Ablim2 (actin binding LIM protein family, member 2)
- Acta1 (actin, alpha 1, skeletal muscle)
- Actb (actin, beta)
- Actg1 (actin, gamma 1)
- Actg1l1 (actin, gamma 1 like 1)
- Arhgap6 (Rho GTPase activating protein 6)
- Bin3 (bridging integrator 3)
- Cald1 (caldesmon 1)
- Cnn3 (calponin 3)
- Cttnbp2nl (CTTNBP2 N-terminal like)
- Filip1 (filamin A interacting protein 1)
- Fscn1 (fascin actin-bundling protein 1)
- Lima1 (LIM domain and actin binding 1)
- Luzp1 (leucine zipper protein 1)
- Macf1 (microtubule-actin crosslinking factor 1)
- Parva (parvin, alpha)
- Parvb (parvin, beta)
- Svil (supervillin)
- Synpo2 (synaptopodin 2)

Genes annotated directly: located in, ISO (63):
Ankrd26, Afap1, Gabarap, Mlph, Sipa1l1, Ppp1r12a, Nexn, Bcar1, Swap70, Wipf1, Dgkh, Palld, Rab5al1, Rab5a, Cit, Auts2, Ncoa5, Hnrnpc, Carmil2, Myrip, Pdlim2, Cdc42ep1, Anln, Cdc42ep4, Septin10,
Gbp1, Spry2, Dapk1, Myl2, Aif1l, Twf1, Zfp185, Tm4sf19, Rnd1, Hspb7, Taok2, Crmp1, Bmf, Dst, Specc1l, Fhl2, Siglecg, Pdlim3, Arhgap32, Stk38l, Cdc42ep3, Pdlim5, Adam17, Septin7, Actn4,
Ahnak, Aldoa, Rab22a, C1h10orf90, Cgnl1, Pdlim7, Dennd2a, Mtss1, Palmd, Tmem63b, Rflnb, Septin2, Septin9

Genes annotated directly: located in, IEA (20):
- Arpc1a (actin related protein 2/3 complex, subunit 1A)
- Arpc1b (actin related protein 2/3 complex, subunit 1B)
- Arpc2 (actin related protein 2/3 complex, subunit 2)
- Arpc4 (actin related protein 2/3 complex, subunit 4)
- Arpc5 (actin related protein 2/3 complex, subunit 5)
- Arpc5l (actin related protein 2/3 complex, subunit 5-like)
- Ctnna1 (catenin alpha 1)
- Ctnna2 (catenin alpha 2)
- Iqgap2 (IQ motif containing GTPase activating protein 2)
- Kptn (kaptin (actin binding protein))
- Myh10 (myosin heavy chain 10)
- Myo10 (myosin X)
- Myo15b (myosin XVB)
- Myo6 (myosin VI)
- Myo7a (myosin VIIA)
- Plekhh1 (pleckstrin homology, MyTH4 and FERM domain containing H1)
- Plekhh2 (pleckstrin homology, MyTH4 and FERM domain containing H2)
- Plekhh3 (pleckstrin homology, MyTH4 and FERM domain containing H3)
- Ttn (titin)
- Utrn (utrophin)

Genes annotated directly: located in, ISS; ISO (5):
Catip Clic5 Ezr Fam107a Klhl2

Genes annotated directly: is active in, IBA | located in, IEA (5):
- Cfl1 (cofilin 1)
- Cfl2 (cofilin 2)
- Dstn (destrin, actin depolymerizing factor)
- Myo15a (myosin XVA)
- Myo1b (myosin Ib)

Genes annotated directly: is active in, IBA | located in, IEA; ISO (8):
Myoz1, Mprip, Peak1, Ophn1, Arhgap21, Fscn2, Myoz2, Hax1

Genes annotated directly: located in, ISS; IEA; ISO (4):
- Myh9 (myosin, heavy chain 9)
- Stoml2 (stomatin like 2)
- Abra (actin-binding Rho activating protein)
- Dbn1 (drebrin 1)

Shown not to apply (2):
- Sgpp1 (sphingosine-1-phosphate phosphatase 1): located in, ISO
- Dst : located in, ISO
